Organism: Mus musculus
Source: miEAA, GO Annotations indirect mature

microRNAs (8):
- mmu-miR-5101
- mmu-miR-466i-5p
- mmu-miR-145a-5p
- mmu-miR-466d-5p
- mmu-miR-132-3p
- mmu-miR-466l-5p
- mmu-miR-466k
- mmu-miR-340-5p

microRNA set: general adaptation syndrome (GO:0051866)
